GO term: RNA polymerase III type 2 promoter sequence-specific DNA binding
Species: Sus scrofa
Database: Gene Ontology annotations
Description: Binding to a sequence of DNA that is a part of a type 2 promoter that controls transcription by RNA polymerase III. Type 2 promoters consist of an A box and a B box downstream of the transcription start site within the sequence within the sequence of the mature RNA. Type 2 promoters are found in many tRNA genes as well as in other small RNAs.
Identifier: GO:0001003
Parent terms: is a RNA polymerase III cis-regulatory region sequence-specific DNA binding
Aspect: molecular function
Evidence codes: IEA electronic annotation

Genes annotated directly (1):
- MTOR (mechanistic target of rapamycin kinase): enables, IEA
